Organism: Homo sapiens
Source: miEAA, GO Annotations indirect mature

microRNAs (13):
hsa-miR-1301-3p, hsa-miR-3160-5p, hsa-miR-329-3p, hsa-miR-342-3p, hsa-miR-362-3p, hsa-miR-377-3p, hsa-miR-4660, hsa-miR-4768-5p, hsa-miR-5047, hsa-miR-6809-3p, hsa-miR-6833-3p, hsa-miR-6873-3p, hsa-miR-7156-3p

microRNA set: S-adenosyl-L-methionine transport (GO:0015805)
